# lamellar body membrane

Organism: Homo sapiens
Source: Harmonizome dataset GO Cellular Component Annotations 2023
Set type: cellular component
Association: gene-cellular component associations from curated gene annotations
Measurement: association by literature curation

The lipid bilayer surrounding a lamellar body. A lamellar body is a membrane-bounded organelle, specialized for the storage and secretion of various substances (surfactant phospholipids, glycoproteins and acid phosphates) which are arranged in the form of tightly packed, concentric, membrane sheets or lamellae. Has some similar properties to, but is distinct from, a lysosome. (Gene Ontology, GO_0097232)

Genes (3):
LAMP3, ABCA12, ABCA3

Link: http://amigo.geneontology.org/amigo/term/GO:0097232
